Organism: Gallus gallus
Source: miEAA, miRBase Seed family mature

microRNAs (1):
gga-miR-12273-3p

microRNA set: GGCCGGU
